Organism: Homo sapiens
Source: Gene Ontology annotations
Aspect: cellular component
Evidence codes: IDA direct assay; IEA electronic annotation

Genes annotated directly (5):
- FXN (frataxin): part of, IDA PMID:21298097; IDA PMID:29491838; IDA PMID:31101807; IEA
- ISCU (iron-sulfur cluster assembly enzyme): part of, IDA PMID:21298097; IDA PMID:31101807; IEA
- LYRM4 (LYR motif containing 4): part of, IDA PMID:21298097; IDA PMID:31101807; IEA
- NDUFAB1 (NADH:ubiquinone oxidoreductase subunit AB1): part of, IDA PMID:31101807
- NFS1 (NFS1 cysteine desulfurase): part of, IDA PMID:21298097; IDA PMID:31101807; IEA

GO term: mitochondrial [2Fe-2S] assembly complex
A protein complex capable of forming 2Fe-2S clusters in mitochondria. In humans it consists of ISCU, NFS1, LYRM4, NDUFAB1 and FXN.
Identifier: GO:0099128
Synonyms: mitochondrial ISCU complex
Parent terms: is a mitochondrial protein-containing complex; is a L-cysteine desulfurase complex; is a iron-sulfur cluster assembly complex
